# absent epidermis stratum basale

Organism: Mus musculus
Source: Mouse Genome Informatics, Mammalian Phenotype annotations of single-gene genotypes

absence of the deepest layer of the epidermis, which is composed of dividing stem cells and anchoring cells

Genes whose perturbation gives this phenotype (1):
- Plec (plectin): Plec<tm1Gwi>/Plec<tm1Gwi> PMID:9389647; Plec<tm2Gwi>/Plec<tm2Gwi> PMID:9389647

Identifier: MP:0001232
Synonyms: absence of basal layer; absent basal cell layer; absent basal layer; absent columnar layer; absent germinative layer; absent palisade layer
Parent terms: is a abnormal epidermis stratum basale morphology
